# Adipose-derived stem cell, Skin

Organism: Mus musculus
Source: CellMarker 2.0
Tissue: Skin
Condition: normal

Marker genes (2):
- Fcna (ficolin A): experiment (PMID 32929361)
- Ltc4s (leukotriene C4 synthase): experiment (PMID 32929361)

Papers: Single-cell RNA-Seq reveals the transcriptional landscape and heterogeneity of skin macrophages in Vsir -/- murine psoriasis. Theranostics 2020 (PMID 32929361)
